Organism: Homo sapiens
Source: ChEA3 tissue library, liver
Content: genes co-expressed with the factor in samples of this tissue

Co-expressed genes (300):
MAN1C1, RGL1, MRC1, PBLD, LYVE1, CFI, SLC35D1, PPARA, SLC38A4, CD4, MS4A6A, ACADSB, DBT, ALDH5A1, MASP1, TSHZ1, MPDZ, KDR, ABAT, CXCL12, GC, KLKB1, PAH, F9, SLC16A2,
ADH6, ACOX1, HSD17B13, LILRB5, ALDOB, CREBL2, C1S, RAPH1, NADK2, ADH1C, DMGDH, HAO1, EHHADH, MIA2, TMT1A, CRHBP, CLCN5, GYS2, PANK1, CD163, MMUT, FMO4, ADH1B, AR, OIT3,
ALDH6A1, FMO3, GHR, PLPP3, MAT1A, KCND3, C1R, NHLRC3, SERINC5, C1RL, CYP4F3, XDH, DPYS, HMGCS2, CTSO, PAIP2B, SLC46A3, AKR1D1, MTARC2, KLHDC10, ALDH8A1, SLCO2B1, ZNF385B, GBA3, AFM,
ABCA8, MOGAT2, KMO, NR3C2, A1CF, TAPT1, MS4A4A, C6, SEPSECS, SIGLEC1, MARCO, C8B, FAM8A1, CBR4, PIK3R1, GLYAT, MTTP, RANBP3L, NDRG2, CPS1, GLYATL1, CYP2J2, SORL1, NR1H4, CFH,
ST6GAL1, OGDHL, IQGAP2, EDNRB, GLS2, ENTPD5, ATP11C, AQP9, PDE3B, NUGGC, CYP4A11, CD5L, EPHX2, APOF, SELENOP, FMR1, TIGD2, F11, SUCLG2, APOL6, IYD, PON1, ACOX2, PRRG4, SALL1,
SLC2A2, CYP4V2, BAAT, MBL2, HAO2, GNE, ECM2, GLUD1, COBLL1, ENPEP, UROC1, WWP1, CD302, DHTKD1, SLC25A13, LRRC55, F13B, NDFIP1, PSD3, NNT, FOLH1, MTND4P20, SOWAHB, GRAMD1C, PIPOX,
CYP39A1, LIPG, SLC6A1, ADH1A, MS4A7, NHSL1, GBP7, THRB, SLC16A10, SERPINA11, NDST3, PGM1, TMEM192, GGCX, GATM, UGP2, SARDH, FGL2, CLPX, ALB, CYP2C9, CPN2, ARSD, VSIG4, SLC47A1,
C8A, SCP2, SHMT1, PPP1R3B, EPB41L4B, TUBE1, MYORG, HNF4G, SLC25A20, C2orf72, DNASE1L3, FOLH1B, NFIA, RGN, BDH2, SLC25A27, FGD4, C3, MRO, BHMT2, FMO5, OTC, HSD17B4, N4BP2L1, ABCA6,
MCC, ACSM3, KNG1, SPTBN2, LRRC3, ABCG8, SLCO1B1, LRRK2, MAOB, TTPA, PI4K2B, SLC17A1, AADAT, SORBS2, CYP8B1, IGF1, FPR3, ADGRA3, RAD54L2, ACSM2A, HSD17B6, FAM149A, ZKSCAN1, ABCC9, GPD1,
TSPAN9, MTHFD1, INMT, HSDL2, SLC23A2, CFHR3, NAPEPLD, DMD, SLC22A3, MTMR10, EPM2A, DNAJC16, CIDEB, ANK3, ADAMTS5, HNMT, KLF12, TMEM220, ADGRL2, ABCA9, AADAC, FBXL17, ACBD5, ACADL, CAT,
SLC10A1, CGNL1, CDO1, PCYOX1, HOGA1, CYP4A22, PTH1R, F8, CYP4F2, C7, GDF2, RAPGEF4, SLC22A1, CNGA1, ARID3C, RSPO3, FYB2, TCAIM, ACSM2B, CYP2C8, IL13RA1, ALDH2, MTARC1, ABCC6, PRG4,
CSF1R, SERPING1, BDH1, TDO2, SMIM14, CDC14B, GIMAP8, FAM110C, RIDA, SERPIND1, ZBTB10, NGFR, IVD, SRD5A1, FAM13A, SORD, SS18L1, LPA, CMKLR1, UGT3A1, FNIP2, SEC14L2, ADHFE1, FUCA1, PPFIBP2

Transcription factor: MAF (MAF bZIP transcription factor)
